Gene list: Narcolepsy
Species: Homo sapiens
Database: Enrichr library Rare Diseases GeneRIF ARCHS4 Predictions
Set type: genes associated with a disease
Resource: https://www.ncbi.nlm.nih.gov/gene/about-generif

Genes (200):
ARAP1, FCGR2C, NLRC4, PIK3AP1, SECTM1, PFKFB3, TLR4, TNIP1, ARHGAP30, CD4, CXCL16, SAMHD1, N4BP1, CLEC4E, GPR84, SIGLEC14, DDX60L, THEMIS2, IL17RA, SMAP2, BCL6, ARHGAP31, PLEKHO2, LILRB4, IGSF6,
ACSL1, NCF1, OGFRL1, ITGAM, CD300LB, FGD2, STK40, TBXAS1, ARHGAP27, APOL6, LILRA2, MYO1F, SLC7A7, GMIP, FCGR2B, IFI30, LYN, MX2, PRKCD, SSH2, LILRB2, NINJ1, TRAF1, ITM2B, AQP9,
CYTH1, TECPR2, PTK2B, FCER1G, LCP1, TLR2, IQSEC1, SORL1, RAPGEF1, FPR1, TFEB, FMNL1, EHD1, PSAP, HCLS1, TMEM127, NOD2, SIRPB2, MXD1, CTSS, HCK, SOD2, ABR, IFNGR2, ABTB1,
LGALS9, SIRPB1, MARF1, PLEKHO1, DENND5A, FGR, IRF5, MAN2B1, MOB3C, ZC3H12A, CD68, PLXNC1, ARHGAP26, ATP6V1B2, SIGLEC9, SLC15A3, VSIR, AOAH, SUSD6, NCKAP1L, RASSF2, PILRA, CYBB, AMPD3, LILRB1,
HK3, NUMB, NPL, CTSZ, MAP3K5, IRF9, CFP, RNF149, LAPTM5, PARP14, CYTH4, FGL2, GBP2, TYMP, HRH2, TLR6, APOBR, KIAA0513, STAT6, HLA-E, DENND3, C3AR1, CYRIA, TOM1, VAV1,
ITGAX, CHST11, OSCAR, HIVEP2, DOCK8, FCGRT, CCR5, ADA2, TLR1, NCF2, BACH1, LILRB3, C5AR1, AP5B1, IL6R, TLR8, RASSF4, IRF1, TNFRSF14, GLT1D1, CAMKK2, CSF2RB, SIK3, TRIM22, NIBAN1,
SLC43A2, TYROBP, IL10RA, DOCK2, CLEC7A, CSF1R, PTAFR, TNFAIP2, TCIRG1, RNF19B, LILRA6, KDM6B, WIPF1, GAS7, PPM1M, EFHD2, MS4A7, MPEG1, PIK3R5, MYO9B, KLF13, CCR1, CASP5, STX11, ADAM8,
LITAF, NFAM1, SIRPA, PTPRJ, SPI1, BCL3, ADGRE2, PTPRE, SLC11A1, CHST15, CFLAR, LRRC25, FPR2, TRANK1, TREM1, SQOR, TNFRSF1B, TEP1, EMILIN2, TAP1, WAS, SIGLEC1, EPB41L3, NCF1B, SLC12A6
